X-linked reticulate pigmentary disorder
Rattus norvegicus, Alliance of Genome Resources disease annotations

A pigmentation disease characterized by early onset of recurrent respiratory infections, failure to thrive resulting from inflammatory gastroenteritis or colitis, and reticular pigmentation abnormalities of the skin in hemizygous males and only pigmentary abnormalities along the lines of Blaschko in heterozygous females that has material basis in mutation in the POLA1 gene on chromosome Xp22.1-p21.3.

Identifier: DOID:0111834
Synonyms: familial cutaneous amyloidosis; Partington disease; PDR; Pigmentary disorder, reticulate, with systemic manifestations, X-linked; reticulate pigmentary disorder with systemic manifestations; X-linked reticulate pigmentary disorder with systemic manifestations
Parent terms: is a X-linked monogenic disease; is a pigmentation disease; is a Familial Amyloidosis; is a Genetic Skin Diseases
Evidence codes: IEA electronic annotation

Associated genes (1):
- Pola1 (DNA polymerase alpha 1, catalytic subunit): implicated via orthology, IEA based on POLA1 (Hsa)
